Relations of Homo sapiens CCL20 in curated interaction databases, through Pathway Commons

CCL20 interacts with CCL5 (IntAct/BioGRID) [PMID 28381538]; CCR6 (DIP/BioGRID/HPRD) [PMID 9169459, 9223454, 10488147, 10498628]; CXCL11 (IntAct/BioGRID) [PMID 28381538]; CXCL12 (IntAct/BioGRID) [PMID 28381538]; CXCL17 (IntAct/BioGRID) [PMID 28381538]; CXCL5 (IntAct/BioGRID) [PMID 28381538]; MTDH (BioGRID) [PMID 22199357]; PF4 (IntAct/BioGRID) [PMID 28381538]; RALBP1 (IntAct) [PMID 17703191, 18239685]; TGFB3 (IntAct/BioGRID) [PMID 21988832]; TRAF6 (IntAct) [PMID 18239685]; UBE2O (BioGRID) [PMID 36273042]; VCAN (BioGRID/HPRD) [PMID 11083865]; XCL2 (IntAct/BioGRID) [PMID 28381538]; ZRANB1 (BioGRID) [PMID 35944360].